# AMOTL1

Organism: Homo sapiens
Source: miEAA, miRTarBase mature

microRNAs (69):
- hsa-miR-15a-5p
- hsa-miR-6859-5p
- hsa-miR-651-3p
- hsa-miR-6780a-3p
- hsa-miR-616-5p
- hsa-miR-195-3p
- hsa-miR-5698
- hsa-miR-660-3p
- hsa-miR-424-5p
- hsa-miR-23b-3p
- hsa-miR-5193
- hsa-miR-371b-5p
- hsa-miR-4723-5p
- hsa-miR-2467-3p
- hsa-miR-125b-2-3p
- hsa-miR-497-5p
- hsa-miR-6870-5p
- hsa-miR-92a-3p
- hsa-miR-6838-5p
- hsa-miR-4703-3p
- hsa-miR-195-5p
- hsa-miR-4326
- hsa-miR-15b-5p
- hsa-miR-16-2-3p
- hsa-miR-3924
- hsa-miR-124-3p
- hsa-miR-9-5p
- hsa-miR-4691-5p
- hsa-miR-4479
- hsa-miR-6792-5p
- hsa-miR-506-3p
- hsa-miR-16-5p
- hsa-miR-3148
- hsa-miR-3125
- hsa-miR-7106-5p
- hsa-miR-1257
- hsa-miR-3714
- hsa-miR-339-5p
- hsa-miR-3910
- hsa-miR-4503
- hsa-miR-574-3p
- hsa-miR-6792-3p
- hsa-miR-7111-5p
- hsa-miR-7111-3p
- hsa-miR-766-5p
- hsa-miR-6749-3p
- hsa-miR-7113-3p
- hsa-miR-6881-3p
- hsa-miR-2277-5p
- hsa-miR-545-3p
- hsa-miR-338-5p
- hsa-let-7c-3p
- hsa-miR-484
- hsa-miR-5582-5p
- hsa-miR-4428
- hsa-miR-3916
- hsa-miR-574-5p
- hsa-miR-4477a
- hsa-miR-6825-5p
- hsa-miR-6875-3p
- hsa-miR-1266-3p
- hsa-miR-4729
- hsa-miR-4659a-3p
- hsa-miR-7106-3p
- hsa-miR-373-5p
- hsa-miR-6867-5p
- hsa-miR-4659b-3p
- hsa-miR-4795-3p
- hsa-miR-7151-5p
